Organism: Homo sapiens
Source: MSigDB 2026.2.Hs, GO biological process

Members (84):
ABHD17B, ADAM10, ARHGAP44, BAIAP2, BSN, C1QL2, C1QL3, CACNG2, CACNG3, CACNG7, CNIH3, COLQ, CPLX1, DAG1, DLG1, DLG2, DLG3, DLG4, DVL1, EPB41L3, ERBB2, ERBB4, EXOC4, GABARAP, GHSR,
GIT1, GPC4, GPC6, GPHN, GRIP1, GRIP2, GRIPAP1, HRAS, HSPB1, HSPG2, IQSEC2, KIF5A, KIF5B, KIF5C, LGI1, LHFPL4, LRRC7, MAP1A, MAP2K1, MAPK8IP3, MAPT, MECP2, MPP4, NETO1, NETO2,
NLGN1, NLGN2, NPHS1, NPTX1, NRXN1, NRXN2, NRXN3, NSG1, OGT, OLFM1, PCLO, RAB11A, RAB27B, RAB8A, RAP1A, RAPSN, RELN, RIC1, SACM1L, SCRIB, SHANK1, STAU1, STAU2, STX3, TMEM108,
TRAF6, VPS26B, VPS35, VWC2, WNT5A, WNT7A, ZDHHC12, ZDHHC15, ZDHHC2

Gene list: GOBP_PROTEIN_LOCALIZATION_TO_SYNAPSE
protein localization to synapse
Exact source: GO:0035418
